ZNF571 (zinc finger protein 571)
Homo sapiens, ChEA3 tissue library, colon

Content: genes co-expressed with the factor in samples of this tissue

Co-expressed genes (300):
ZNF549, ADCY2, ZNF470, ZNF891, TTC34, C2orf92, ZNF493, ANKRD20A19P, TPTEP1, MAGI2, STRC, CTD-2311M21.2, PCDHA4, MGAT4C, CYP17A1, CACNB4, RP11-484L7.2, EFCAB6, RP11-453N18.1, ZNF480, ZNF233, ZNF605, GTF2IP7, TOGARAM2, RP11-455G16.1,
OLA1P3, FGF13, CDKL5, EPPIN, SLC7A14, SLC16A10, LDHAL6CP, ERVW-1, CCDC144BP, SLC47A1, ZNF675, ZNF626, SEC14L6, RP5-1000K24.2, SZT2, SRGAP1, ZNF542P, KCNB1, ANKRD20A5P, ZC3H11D, NOS2P3, FRRS1L, CASP14, SLITRK5, NFX1,
CLN5, TIGD1, FAM47E, SCRG1, TCAF2, FBXO15, KLRD1, GLB1L3, OPRM1, LCLAT1, KIF6, GOLGA2P11, L2HGDH, AKR1B15, SCAND2P, PDE4DIP, CCDC144A, ZNF154, ZNF419, XKR9, ZNF445, ERICH3, ZNF611, PKD1L2, GLIPR1L2,
ZYG11A, PARP15, PGBD4, RP5-1063M23.3, RP11-454P7.3, CYB5R5, SLC24A2, ZFP42, CCDC30, PDE11A, ZNF382, CTCFL, TTC7B, ADAM32, ATP5F1AP10, HTN1, ZSCAN30, ZNF774, GNRHR2, MCF2L2, RP1-274L7.4, TEX35, ZNF37BP, IQCF3, CFAP251,
SULT1C5P, SPTLC3, SLC1A6, LINC00680, MYO15A, ZFP14, CPAMD8, HYDIN, RP11-58E21.1, TPTE2P2, KCNV1, SERTAD4BP, TCTN1, ZKSCAN3, ZNF568, CTD-2554C21.2, AP002962.1, SSTR2, LINC02898, DRC8, CFAP69, NXNL2, ZNF780A, TRAPPC3L, CPN2,
KIR3DX1, DMAC2L, SV2C, SLFN12L, TMEM213, SCART1, CFL1P1, DYNAP, CYP4F8, NEGR1, OR7D2, CCDC169, SPATA6L, GPR137C, ZNF225, AP4S1, ZNF667, ACBD7, TPH2, CFAP92, POU5F2, ZNF19, FAM228B, ANKRD30A, AC008132.13,
TMC2, ZNF486, WHAMMP3, POTEC, BEND6, ANKRD20A3P, RP11-9J18.1, HTRA4, SRD5A1, CNDP1, CCDC122, SLC9A4, ASPA, AC063976.7, TEX9, C2CD3, NTRK3, KLF8, C12orf60, ST8SIA5, SLCO1A2, AC008072.1, TPRXL, AC002429.5, RP11-507M3.1,
PUS7L, ARHGAP22, ZNF483, ZC3H6, BX004987.1, IDO2, FAR2P1, PRDM5, CYP46A1, PLEKHA5, ZNF527, ZNF826P, GYG2P1, ARHGAP28, RGSL1, RP11-153M7.3, ZDHHC15, C8orf34, RPS4XP5, GALR1, ADAMTS16, ZNF333, XKR5, PRDM14, INTU,
SLC25A45, LASP1NB, SCN1A, CTD-2206N4.4, ZNF37A, UNC13C, CACNA1A, CSMD3, SRARP, RP11-386I23.1, SLC13A4, KIAA2012, CFAP221, UNC80, PLEKHD1, KYNU, PPP5D1P, OR11A1, BSND, ZNF383, YWHAQP5, SCD5, PGBD2, EYS, PINLYP,
APOL4, CEP89, MTO1, USP49, ABCA9, EFCAB12, CA5B, RP11-111M22.2, KIN, RAX2, TRMT9B, LLNLF-187D8.1, ANKRD20A8P, RILPL1, INSL6, SLC16A7, ZNF562, MPPED2, SHISAL2A, CYP27C1, ANKLE1, C1orf167, GPLD1, ADGRD2, CECR7,
DENND2C, PCDH15, GSG1, AC004076.7, RP11-402K9.1, ZNF471, KLHL33, TECRL, NEK5, DELEC1, ZNF385C, ZNF585A, TNFRSF9, SIGLEC15, WHAMMP2, WTIP, HNRNPA1P54, TMEM116, SV2B, IGFL4, ZNF813, RP11-646I6.3, CCL16, MTRFR, ZNF442,
FPGT-TNNI3K, TMPRSS12, RP11-586D19.1, KCNA7, NANOG, RP11-15B24.5, ZNF583, SFTPB, PLA2G2C, PDZD9, TMEM78, SLC22A25, CSPG4P12, CCT6B, MDGA2, ANKRD18B, CDH7, FAM227A, HTN3, CYSLTR1, LRTM3, RAD9B, PPP2R2B, CORIN, PLA2G4D
